Panel: Cerebral Palsy
Organism: Homo sapiens
Source: PanelApp Australia gene panels (green: diagnostic grade; amber: borderline; red: low evidence) (part 2 of 2)
Parent terms: is a Neurology and neurodevelopmental disorders

Genes on the panel, continued:
- MAST1 (microtubule associated serine/threonine kinase 1): amber, (monoallelic; Mega-corpus-callosum syndrome with cerebellar hypoplasia and cortical malformations MIM#618273) PMID:31700678 PMID:25666757
- MBD5: red, (monoallelic; Intellectual developmental disorder, autosomal dominant 1, MIM#156200)
- MCCC2: amber, (biallelic; 3-Methylcrotonyl-CoA carboxylase 2 deficiency, MIM#210210)
- MCOLN1: green, (biallelic; Mucolipidosis IV MIM#252650) PMID:12182165 PMID:21763169
- MECP2: green, (x-linked; Encephalopathy, neonatal severe - 300673; Intellectual developmental disorder, X-linked syndromic, Lubs type - 300260) PMID:30542205 PMID:33528536
- MED12: amber, (x-linked; Opitz-Kaveggia syndrome, MIM#305450) PMID:38693247 PMID:33528536
- MED13L: red, (monoallelic; Impaired intellectual development and distinctive facial features with or without cardiac defects, OMIM#616789)
- MEF2C: green, (monoallelic; Neurodevelopmental disorder with hypotonia, stereotypic hand movements, and impaired language MIM#613443) PMID:20412115 PMID:25817843
- MFN2: red, (monoallelic; Charcot-Marie-Tooth disease, axonal, type 2A2A - #609260; Charcot-Marie-Tooth disease, axonal, type 2A2B - #617087) PMID:16437557 PMID:21715711
- MINPP1: green, (biallelic; Pontocerebellar hypoplasia, type 16, MIM# 619527) PMID:33257696
- MLC1: red, (biallelic; Megalencephalic leukoencephalopathy with subcortical cysts MIM#604004) PMID:34788679
- MMACHC: amber, (biallelic; Methylmalonic aciduria and homocystinuria, cblC type, MIM#277400)
- MMUT: red, (biallelic; Methylmalonic aciduria, MIM#251000)
- MOCS1: amber, (biallelic; Molybdenum cofactor deficiency A	MIM#252150) PMID:22759696 PMID:34788679
- MOCS2: green, (biallelic; Molybdenum cofactor deficiency B	MIM#252160) PMID:33528536 PMID:22759696
- MSL3: green, (x-linked; Basilicata-Akhtar syndrome MIM#301032) PMID:33173220
- MT-TL1: green, (mitochondrial; MELAS MIM#540000) PMID:34531397 PMID:34077496
- MYH2: red, (monoallelic; Congenital myopathy 6 with ophthalmoplegia, MIM#605637)
- MYO9A: red, (biallelic; Myasthenic syndrome, congenital, 24, presynaptic, MIM#618198)
- NAA10: green, (x-linked; Ogden syndrome MIM#300855) PMID:33528536 PMID:30542205
- NALCN: amber, (monoallelic; Cerebral palsy; Congenital contractures of the limbs and face, hypotonia, and developmental delay (OMIM 616266)) PMID:34364746
- NDUFA12: amber, (biallelic; Spastic tetraparesis; intellectual disability)
- NDUFAF2: green, (biallelic; Cerebral palsy; Mitochondrial complex I deficiency nuclear type 10 (OMIM 618233))
- NEFL: red, (monoallelic; Charcot-Marie-Tooth disease, dominant intermediate G, MIM#617882)
- NEXMIF: red, (x-linked; X-linked Intellectual disability; epilepsy)
- NFE2L2: red, (monoallelic; Immunodeficiency, developmental delay, and hypohomocysteinemia , MIM#617744)
- NFIB: red, (monoallelic; Macrocephaly, acquired, with impaired intellectual development, MIM#618286)
- NFIX: amber, (monoallelic; Malan syndrome MIM#614753; Marshall-Smith syndrome MIM#602535) PMID:34788679
- NGLY1: green, (biallelic; Congenital disorder of deglycosylation (OMIM 615273))
- NKX2-1: green, (monoallelic; Choreoathetosis, hypothyroidism, and neonatal respiratory distress, MIM# 610978) PMID:23911641 PMID:11854319
- NOTCH1: red, (monoallelic; Adams-Oliver syndrome 5, MIM#616028)
- NR2F1: red, (monoallelic; Bosch-Boonstra-Schaaf optic atrophy syndrome, MIM#615722; NR2F1-related neurodevelopmental disorder)
- NSD1: red, (monoallelic; Sotos syndrome, MIM#117550)
- NSD2: red, (monoallelic; Rauch-Steindl syndrome, MIM#619695)
- NSRP1: green, (biallelic; Epilepsy; Cerebral palsy) PMID:34385670
- NT5C2: green, (biallelic; Spastic paraplegia 45, autosomal recessive, MIM#	613162) PMID:31700678 PMID:32153630
- OPHN1: red, (x-linked; Intellectual developmental disorder, X-linked syndromic, Billuart type, MIM#300486)
- PACS1: red, (monoallelic; Schuurs-Hoeijmakers syndrome, MIM#615009)
- PAFAH1B1: green, (monoallelic; Lissencephaly MIM#607432; Subcortical laminar heterotopia MIM#607432) PMID:19667223
- PAK3: green, (x-linked; Intellectual developmental disorder, X-linked 30, MIM# 300558) PMID:25666757 PMID:31444167
- PANK2: green, (biallelic; HARP syndrome ( OMIM 607236); Neurodegeneration with brain iron accumulation 1 (OMIM 234200)) PMID:33098801
- PCDH12: green, (biallelic; Diencephalic-mesencephalic junction dysplasia syndrome 1 (OMIM 251280))
- PCDH19: red, (other; Developmental and epileptic encephalopathy 9 (OMIM 300088))
- PCLO: red, (biallelic; Pontocerebellar hypoplasia, type 3, MIM#608027)
- PCYT2: green, (biallelic; Spastic paraplegia 82, autosomal recessive 618770) PMID:31637422
- PDE10A: red, (both monoallelic and biallelic; Dyskinesia, limb and orofacial, infantile-onset, autosomal recessive, MIM#616921; Striatal degeneration, autosomal dominant, MIM#616922)
- PDHA1: green, (x-linked; Pyruvate dehydrogenase E1-alpha deficiency MIM#312170) PMID:33528536 PMID:10486093
- PDHX: green, (biallelic; Lacticacidemia due to PDX1 deficiency MIM#245349) PMID:33528536 PMID:35076175
- PGAP2: red, (biallelic; Hyperphosphatasia with impaired intellectual development syndrome 3, MIM#614207)
- PHF6: red, (x-linked; Borjeson-Forssman-Lehmann syndrome, MIM#301900)
- PHIP: green, (monoallelic; Chung-Jansen syndrome, MIM#617991)
- PHKA2: red, (x-linked; Glycogen storage disease, type IXa, 306000)
- PIDD1: red, (biallelic; Intellectual developmental disorder, autosomal recessive 75, with neuropsychiatric features and variant lissencephaly, MIM#619827)
- PIGA: green, (x-linked; Multiple congenital anomalies-hypotonia-seizures syndrome 2 MIM#300868; Neurodevelopmental disorder with epilepsy and haemochromatosis MIM#301072) PMID:33528536 PMID:24706016
- PIGN: green, (biallelic; Multiple congenital anomalies-hypotonia-seizures syndrome 1 (OMIM 614080)) PMID:34540776
- PIK3CA: red, (monoallelic; Megalencephaly-capillary malformation-polymicrogyria syndrome, somatic, MIM#602501)
- PIK3R2: amber, (monoallelic; Megalencephaly-polymicrogyria-polydactyly-hydrocephalus syndrome 1, MIM#603387)
- PLA2G6: green, (biallelic; Neurodegeneration with brain iron accumulation 2B MIM#610217) PMID:33528536 PMID:34540776
- PLP1 (proteolipid protein 1): green, (x-linked; Spastic paraplegia 2, X-linked MIM#312920) PMID:33528536 PMID:25280894
- PMM2: red, (biallelic; Congenital disorder of glycosylation, type Ia MIM#212065) PMID:34788679
- PNPLA6: amber, (biallelic; Spastic paraplegia 39 MIM#612020) PMID:34816117 PMID:34364746
- POGZ: amber, (monoallelic; White-Sutton syndrome	MIM#616364) PMID:33528536
- POLA1: amber, (x-linked; Van Esch-O'Driscoll syndrome, MIM#301030)
- POLG: amber, (biallelic; Mitochondrial DNA depletion syndrome 4a, MIM#203700, Mitochondrial DNA Depletion Syndrome 4B, MIM#613662, Mitochondrial recessive ataxia syndrome (includes SAND)
- POLR2A: red, (monoallelic; Neurodevelopmental disorder with hypotonia and variable intellectual and behavioral abnormalities, MIM#618603)
- POMGNT1: green, (biallelic; Muscular dystrophy-dystroglycanopathy (congenital with brain and eye anomalies), type A, 3 MIM# 253280; Muscular dystrophy-dystroglycanopathy (congenital with i) PMID:33528536 PMID:17881266
- PPM1D: red, (monoallelic; Jansen-de Vries syndrome, MIM#617450)
- PQBP1 (polyglutamine binding protein 1): red, (x-linked; Renpenning syndrome, MIM#309500)
- PROC: green, (both monoallelic and biallelic; Thrombophilia 3 due to protein C deficiency MIM#176860; Thrombophilia 3 due to protein C deficiency MIM#612304) PMID:31700678 PMID:20187890
- PRUNE1: green, (biallelic; Neurodevelopmental disorder with microcephaly, hypotonia, and variable brain anomalies	MIM#617481) PMID:33528536 PMID:35379233
- PTPN11 (protein tyrosine phosphatase non-receptor type 11): amber, (monoallelic; LEOPARD syndrome 1 MIM#151100; Noonan syndrome MIM#163950) PMID:33528536 PMID:23799168
- PTPN23: amber, (biallelic; Neurodevelopmental disorder and structural brain anomalies with or without seizures and spasticity MIM#618890) PMID:31395947 PMID:25558065
- PUM1: red, (monoallelic; Neurodevelopmental disorder with motor abnormalities, seizures, and facial dysmorphism, MIM#620719; Spinocerebellar ataxia 47, MIM#617931)
- PURA: green, (monoallelic; Neurodevelopmental disorder with neonatal respiratory insufficiency, hypotonia, and feeding difficulties (OMIM 616158))
- RAB3GAP1: green, (biallelic; Martsolf syndrome 2 MIM#619420; Warburg micro syndrome MIM#600118) PMID:33528536 PMID:16532399
- RARB: red, (both monoallelic and biallelic; Microphthalmia, syndromic 12, MIM#615524)
- RARS2: green, (biallelic; Pontocerebellar hypoplasia, type 6	MIM#611523) PMID:34077496 PMID:34717047
- REPS2: amber, (x-linked; complex neurodevelopmental disorder MONDO:0100038; Cerebral palsy HP:0100021)
- RHOB: amber, (monoallelic; Cerebral Palsy (PMID:32989326)) PMID:32989326
- RNASEH2A: green, (biallelic; Aicardi-Goutieres syndrome 4; OMIM #610333)
- RNASEH2B: green, (biallelic; Aicardi-Goutieres syndrome 2; OMIM #610181) PMID:17846997 PMID:28762473
- RNASEH2C: green, (biallelic; Aicardi-Goutieres syndrome 3; OMIM #610329)
- RNU7-1: amber, (biallelic; Aicardi-Gouti res syndrome 9, MIM#619487)
- ROGDI: red, (biallelic; Kohlschutter-Tonz syndrome, MIM#226750)
- RTN4IP1: red, (biallelic; Optic atrophy 10 with or without ataxia, impaired intellectual development, and seizures, MIM#616732)
- RTTN: red, (biallelic; Microcephaly, short stature, and polymicrogyria with seizures, MIM#614833)
- SACS: green, (biallelic; Spastic ataxia, Charlevoix-Saguenay type MIM#270550) PMID:33528536 PMID:34816117
- SAMHD1: green, (biallelic; Aicardi-Goutieres syndrome 5; OMIM #612952)
- SATB2: green, (monoallelic; Glass syndrome MIM#612313) PMID:33528536 PMID:35076175
- SCN1A: green, (monoallelic; Developmental and epileptic encephalopathy 6B, non-Dravet (OMIM 619317); Dravet syndrome (OMIM  607208))
- SCN2A: green, (monoallelic; Developmental and epileptic encephalopathy 11 (DEE11), MIM# 613721) PMID:33528536 PMID:29761117
- SCN8A: green, (monoallelic; Cerebral Palsy; Epileptic encephalopathy 13 MIM# 614558) PMID:33528536 PMID:32989326
- SEPSECS: green, (biallelic; Pontocerebellar hypoplasia type 2D MIM#613811) PMID:33528536 PMID:35252561
- SETBP1: red, (monoallelic; Intellectual developmental disorder, autosomal dominant 29, MIM#616078; Schinzel-Giedion midface retraction syndrome, MIM#269150)
- SETD2: amber, (monoallelic; Intellectual developmental disorder, autosomal dominant 70, MIM#620157; Luscan-Lumish syndrome, MIM#61683) PMID:33528536
- SGCE: red, (monoallelic; Dystonia-11, myoclonic, MIM#159900)
- SHANK3: amber, (monoallelic; Phelan-McDermid syndrome, MIM#	606232) PMID:17173049 PMID:33528536
- SIK1 (salt inducible kinase 1): red, (monoallelic; Developmental and epileptic encephalopathy 30, MIM#616341)
- SLC13A5: amber, (biallelic; Developmental and epileptic encephalopathy 25, with amelogenesis imperfecta MIM#615905) PMID:34364746 PMID:34540776
- SLC16A2: green, (x-linked; Allan-Herndon-Dudley syndrome MIM#300523) PMID:33528536 PMID:35076175
- SLC1A2: amber, (monoallelic; Developmental and epileptic encephalopathy 41, MIM#617105)
- SLC25A12: red, (biallelic; Developmental and epileptic encephalopathy 39, MIM#612949)
- SLC2A1: green, (both monoallelic and biallelic; GLUT1 deficiency syndrome 1, infantile onset, severe, 606777; GLUT1 deficiency syndrome 2, childhood onset, 612126) PMID:30799092 PMID:18451999
- SLC35A2: red, (x-linked; Congenital disorder of glycosylation, type IIm, MIM#300896)
- SLC6A3: green, (biallelic; Parkinsonism-dystonia, infantile, 1 MIM#613135) PMID:33528536 PMID:21112253
- SLC6A5: red, (both monoallelic and biallelic; Hyperekplexia 3, MIM#614618)
- SLITRK2: green, (x-linked; Intellectual developmental disorder, X-linked MIM#301107) PMID:35840571
- SMARCA2: red, (monoallelic; Blepharophimosis-impaired intellectual development syndrome, MIM#619293; Nicolaides-Baraitser syndrome, MIM#601358)
- SMARCA4: red, (monoallelic; Coffin-Siris syndrome 4, MIM#614609)
- SMARCB1 (SWI/SNF related BAF chromatin remodeling complex subunit B1): amber, (monoallelic; Coffin-Siris syndrome 3, MIM#	614608)
- SMC1A: red, (x-linked; Developmental and epileptic encephalopathy 85, with or without midline brain defects, MIM#301044) PMID:26358754
- SMC3 (structural maintenance of chromosomes 3): red, (monoallelic; Cornelia de Lange syndrome 3, MIM#610759)
- SMG8: red, (biallelic; Alzahrani-Kuwahara syndrome, MIM#619268)
- SNX14: amber, (biallelic; Spinocerebellar ataxia, autosomal recessive 20 MIM#616354) PMID:34540776 PMID:29997391
- SON: amber, (monoallelic; ZTTK syndrome MIM#617140) PMID:33528536
- SOX10: red, (monoallelic; PCWH syndrome, MIM#609136; Waardenburg syndrome, type 2E, with or without neurologic involvement, MIM#611584)
- SOX2: amber, (monoallelic; Microphthalmia, syndromic 3; Optic nerve hypoplasia and abnormalities of the central nervous system, MIM#206900) PMID:38553553 PMID:39736497
- SPAST: green, (both monoallelic and biallelic; Cerebral Palsy MONDO:0006497, SPAST-related) PMID:32989326 PMID:38693247
- SPG11: green, (biallelic; Spastic paraplegia 11, autosomal recessive, MIM#	604360) PMID:34183250 PMID:33581793
- SPR: green, (both monoallelic and biallelic; Dystonia, dopa-responsive, due to sepiapterin reductase deficiency MIM#612716) PMID:33528536 PMID:34540776
- SPTAN1: green, (monoallelic; Developmental and epileptic encephalopathy 5; OMIM #613477) PMID:20493457 PMID:33528536
- SPTBN2: green, (both monoallelic and biallelic (but biallelic mutations cause a more severe disease form); Spinocerebellar ataxia 5 MIM#600224; Spinocerebellar ataxia, autosomal recessive 14 MIM#615386) PMID:31066025 PMID:25981959
- ST3GAL5: green, (biallelic; Salt and pepper developmental regression syndrome MIM#609056) PMID:34540776 PMID:30185102
- STAMBP: green, (biallelic; Microcephaly-capillary malformation syndrome MIM#614261) PMID:33528536 PMID:23542699
- STXBP1: green, (monoallelic; Developmental and epileptic encephalopathy 4, MIM# 612164) PMID:29761117
- SUCO: green, (biallelic; Syndromic disease (MONDO:0002254), SUCO-related) PMID:20440000 PMID:41282771
- SUOX: green, (biallelic; Sulfite oxidase deficiency MIM#272300) PMID:27289259 PMID:34540776
- SYNE1: amber, (biallelic; Spinocerebellar ataxia, autosomal recessive 8 MIM#610743) PMID:34321325 PMID:34816117
- SYNGAP1: green, (monoallelic; Intellectual developmental disorder, autosomal dominant 5 MIM#612621) PMID:33528536 PMID:31700678
- TAF1: green, (x-linked; Intellectual developmental disorder, X-linked syndromic 33, OMIM #300966; Dystonia-Parkinsonism, X-linked, OMIM #314250) PMID:26637982 PMID:33528536
- TANC2: red, (monoallelic; Intellectual developmental disorder with autistic features and language delay, with or without seizures, MIM#618906)
- TANGO2: amber, (biallelic; Metabolic encephalomyopathic crises, recurrent, with rhabdomyolysis, cardiac arrhythmias, and neurodegeneration MIM#616878) PMID:33528536 PMID:34364746
- TBCD: red, (biallelic; Encephalopathy, progressive, early-onset, with brain atrophy and thin corpus callosum MIM#617193)
- TBCK: red, (biallelic; Hypotonia, infantiale with psychomotor retardation and characteristic facies 3, MIM#616900)
- TBR1: red, (monoallelic; Intellectual developmental disorder with autism and speech delay, MIM#606053)
- TBX6: red, (both monoallelic and biallelic; Spondylocostal dysostosis 5, MIM#122600)
- TCF4: green, (monoallelic; Pitt-Hopkins syndrome, MIM# 610954)
- TENM1: red, (unknown)
- TEP1: amber, (monoallelic; Cerebral palsy, MONDO:0006497, TEP1-related) PMID:34543729
- TGM6: red, (monoallelic; Spinocerebellar ataxia 35, MIM#613908)
- TH: green, (biallelic; Segawa syndrome, recessive MIM#605407) PMID:34788679 PMID:38693247
- THOC2: amber, (x-linked; Intellectual developmental disorder, X-linked 12, MIM#300957)
- TMX2: green, (biallelic; Neurodevelopmental disorder with microcephaly, cortical malformations, and spasticity MIM#618730) PMID:31735293
- TNR: green, (biallelic; Neurodevelopmental disorder, nonprogressive, with spasticity and transient opisthotonus, MIM# 619653; Spastic para- or tetraparesis) PMID:32099069
- TOR1A: red, (monoallelic; Dystonia-1, torsion, MIM#128100)
- TRAPPC9: green, (biallelic; Intellectual developmental disorder, autosomal recessive MIM#13	613192) PMID:33528536 PMID:34540776
- TREX1: green, (both monoallelic and biallelic; Aicardi-Goutieres syndrome 1, dominant and recessive, OMIM #225750) PMID:17846997 PMID:33528536
- TRIO: red, (monoallelic; Intellectual developmental disorder, autosomal dominant 44, with microcephaly MIM#617061)
- TRIP12: red, (monoallelic; Intellectual developmental disorder, autosomal dominant 49, MIM#617752)
- TRIT1: red, (biallelic; Combined oxidative phosphorylation deficiency 35, MIM#617873)
- TRPM3: red, (monoallelic; Neurodevelopmental disorder with hypotonia, dysmorphic facies, and skeletal anomalies, with or without seizures (NEDFSS), MIM#620224))
- TSC1: amber, (monoallelic; Tuberous sclerosis-1 MIM#191100) PMID:29706646 PMID:34788679
- TSC2: red, (monoallelic; Tuberous sclerosis-2, MIM#613254)
- TSEN54: red, (biallelic; Pontocerebellar hypoplasia type 2, MIM#277470)
- TSHR: red, (monoallelic; Hyperthyroidism, nonautoimmune, MIM#609152)
- TUBA1A: green, (monoallelic; Lissencephaly 3, MIM# 611603; Cerebral palsy) PMID:32989326 PMID:25666757
- TUBB2A: green, (monoallelic; Cortical dysplasia, complex, with other brain malformations MIM# 615763) PMID:33528536 PMID:24702957
- TUBB2B: green, (monoallelic; Cortical dysplasia, complex, with other brain malformations 7, OMIM #	610031) PMID:34077496
- TUBB3: green, (monoallelic; Cortical dysplasia, complex, with other brain malformations MIM#614039) PMID:33528536
- TUBB4A (tubulin beta 4A class IVa): green, (monoallelic; Dystonia 4, torsion, autosomal dominant, OMIM #128101; Leukodystrophy, hypomyelinating, 6, OMIM # 612438) PMID:34531397 PMID:33528536
- TUBG1: red, (monoallelic; Cortical dysplasia, complex, with other brain malformations 4, MIM#615412)
- UBE3A: green, (monoallelic; Angelman syndrome , OMIM #105830) PMID:38693247
- VPS13B: red, (biallelic; Cohen syndrome, MIM#216550)
- VPS13D: green, (biallelic; Spinocerebellar ataxia, autosomal recessive 4, MIM# 607317) PMID:29604224 PMID:29518281
- VPS53: red, (biallelic; Pontocerebellar hypoplasia, type 2E, MIM#615851)
- WDR26: green, (monoallelic; Skraban-Deardorff syndrome	MIM#617616) PMID:33528536 PMID:34788679
- WDR45: green, (x-linked; Neurodegeneration with brain iron accumulation 5, OMIM # 300894) PMID:33528536 PMID:34364746
- WDR62: red, (biallelic; Microcephaly 2, primary, autosomal recessive, with or without cortical malformations, MIM#604317)
- WWOX: green, (biallelic; Developmental and epileptic encephalopathy MIM#616211; Spinocerebellar ataxia MIM#6143223) PMID:34540776 PMID:30361190
- ZBTB18: red, (monoallelic; Intellectual developmental disorder, autosomal dominant 22, MIM#612337)
- ZC4H2: green, (x-linked; Wieacker-Wolff syndrome, MIM# 314580) PMID:23623388 PMID:34322088
- ZDHHC9: amber, (x-linked; Intellectual developmental disorder, X-linked syndromic, Raymond type, MIM#300799) PMID:33528536 PMID:38693247
- ZEB2 (zinc finger E-box binding homeobox 2): green, (monoallelic; Mowat-Wilson syndrome, OMIM # 235730) PMID:33528536 PMID:33098801
- ZIC2 (Zic family zinc finger 2): red, (monoallelic; Holoprosencephaly, MIM#609637)
- ZMYM2: red, (monoallelic; Neurodevelopmental-craniofacial syndrome with variable renal and cardiac abnormalities, MIM#619522)
- ZMYND11: red, (monoallelic; Intellectual developmental disorder 30, MIM#616083)
- ZSWIM6: green, (monoallelic; Neurodevelopmental disorder with movement abnormalities, abnormal gait, and autistic features, OMIM #617865)
